Shagreen patch
Homo sapiens, Human Phenotype Ontology gene annotations

A plaque representing a connective-tissue nevus. Connective tissue naevi are uncommon skin lesions that occur when the deeper layers of the skin do not develop correctly or the components of these layers occur in the wrong proportion. Shagreen patches are oval-shaped and nevoid, skin-colored or occasionally pigmented, smooth or crinkled. The word shagreen refers to a type of roughened untanned leather.

Identifier: HP:0009721
Parent terms: is a Connective tissue nevi

Genes with this phenotype in their diseases (5):
- TSC1 (TSC complex subunit 1): Tuberous sclerosis complex (ORPHA:805, frequent); tuberous sclerosis 1 (OMIM:191100, 1/5); Lymphangioleiomyomatosis (ORPHA:538, occasional)
- SLC25A24 (solute carrier family 25 member 24): Progeroid syndrome, Petty type (ORPHA:2963, very frequent)
- IFNG (interferon gamma): tuberous sclerosis 2 (OMIM:613254, 71/138); Tuberous sclerosis complex (ORPHA:805, frequent)
- TSC2 (TSC complex subunit 2): tuberous sclerosis 2 (OMIM:613254, 71/138); Tuberous sclerosis complex (ORPHA:805, frequent); Lymphangioleiomyomatosis (ORPHA:538, occasional)
- PTEN (phosphatase and tensin homolog): Proteus-like syndrome (ORPHA:2969, frequent)
